Set: PMC11084272__F7
Species: Homo sapiens
Database: Harmonizome dataset PFOCR Pathway Figure Associations 2024
Description: Action of multifunctional FYD in preventing cancer metastasis (Pathway Figure Optical Character Recognition, )
Study: PMC11084272
Link: https://pfocr.wikipathways.org/figures/PMC11084272__F7.html
Set type: pathway
Association: protein-pathway associations extracted from figures in published literature
Measurement: association by literature curation

Genes (8):
CDH2 CTNNB1 FN1 ICAM1 MMP2 TNF VCAM1 ZEB1
